# 7-Hydroxyflavone CTD 00003940

Organism: Homo sapiens
Source: Enrichr library DSigDB
Set type: genes related to a drug: targets, kinase assay hits, perturbation signatures and literature links
Resource: http://tanlab.ucdenver.edu/DSigDB/DSigDBv1.0/

Genes (14):
ABL1, AKR1C1, AKR1C3, BRCA1, CYP19A1, CYP1A1, CYP1A2, CYP1B1, CYP2C9, CYP3A4, NR0B1, RIN1, SLC2A1, UGT2B15
